Organism: Homo sapiens
Source: ChEA3 tissue library, fibroblast
Content: genes co-expressed with the factor in samples of this tissue

Co-expressed genes (300):
DUSP8P1 AC026369.1 FIGNL2 AC008694.3 GPR45 LHFPL3 DUSP8P2 PROP1 VN1R87P RP11-290L1.6 GAPDHP52 REXO1L8P OR52E3P LLNLF-136C3.1 OR4G11P RP1-142F18.2 RP5-837O21.2 MTND4P20 RP11-159K7.1 PLEKHG7 GSTA10P ACTR3BP6 SLC25A6P1 AC060834.2 ENPP7
IL13 AC019178.3 RP11-1223D19.5 PRAMEF33 RP11-191L9.5 KLK12 TGM6 THAP12P6 SPATA31D1 RFX6 R3HDM2P2 DUX4L9 TNRC18P3 NLRP4 TMEM252 RS1 POU4F2 DPPA5 FGFBP2 TRAF6P1 SLC22A7 RP11-417L14.1 CCDC179 CLEC6A PNCK
RP11-333A23.2 PAH MED15P6 MEIOSIN U40455.1 SACK1B HAO2 OR7E37P FAM197Y8 DLX5 BSN SLC16A11 SLC6A10P NF1P7 BRSK2 C1orf87 NRG2 GIMAP4 UCP3 CLEC12B NR1H4 TUBAL3 DPEP3 WDR87 RP11-885B4.2
VSIG8 SNX18P12 CYP1D1P HS3ST4 DUX4 RP11-15K19.2 GABRA1 SH2D7 KRTAP4-16 PCDH8P1 RBBP8P1 FOXI2 GARIN1B RP11-350E12.5 RPL23AP35 UPP2 SPTSSB PRODH2 AFF2 PPP1R9A SACK1H PROCA1 TMCO5B FZD10 EPHA6
NOXRED1 ATP13A4 PHACTR3 SUCLG2P4 NKD2 RIMS3 SPDYE7P LRFN1 CDC42BPG ARHGAP30 SEZ6L RP4-791K14.2 UCN3 ANKRD34A ZNF48 RP13-608F4.5 STAR GAD2 NTNG2 EXOC3L4 JPH3 MYO16 PCYT1B AC112198.1 PRKCB
IFNL3P1 CSPG5 SETP22 ADAMTS18 OTOA RLIMP2 RP11-54D18.2 GDF7 OR7E148P PKHD1L1 ADCYAP1R1 KDM3B RP1-296G17.3 RP5-1187M17.10 KLRK1 EMCN PHF21B JAKMIP2 ARHGAP4 DMRTA1 FASLG ZNF837 AC096664.1 ANKRD20A9P DLX3
LDLRAD4 GATM NAA11 POU3F3 MAFA RP11-329N22.2 PHB1P9 GABRA3 PCDH20 ATP8A2 DGAT2 RP5-928E24.4 USH2A DOK3 MDGA2 LMOD2 SYT4 SDK2 MYH14 ERLIN2 SKIDA1 MESP2 NOVA1 MTCO1P24 ITPRID1
NMNAT2 FOXO3B RD3 NRXN1 CHRD KLF15 CTNND2 TSPAN32 SMO ARVCF SKOR2 SHISA9 AICDA AC004019.10 MUC6 PPIAL4G CLEC2L PCDHAC2 PLB1 CTD-2062F14.2 RIPPLY3 TBR1 CELSR2 RND2 AC008686.1
SLITRK2 ABC7-42418200C9.1 ZIC2 NUS1P2 ARK2C OPRL1 PAK5 DYDC2 RAB11FIP4 CCDC170 RP11-252A24.2 KLHL25 IL31RA CDH8 MICAL2 CCDC78 RND1 AC004386.4 TNFRSF17 FOXB1 MEIG1 FAM110D AC009487.6 BX004987.1 RP11-638L3.4
CRB1 ARHGEF9 PCLO HNF1B DOK2 PALD1 MIR9-1HG CHAD PTPRO ADPRHL1 ATP8A1 GAN HOOK1 NANOGP1 SP8 HS3ST2 KDM6B FLRT1 CXXC4 PAX6 KB-1980E6.2 PAIP2B DPP3P2 RAB26 PXYLP1
RP11-234B24.5 SLC39A12 KRT8P2 STK26 FSHB RP11-767C4.1 RP11-432M8.12 IGF2BP3 RP11-432M8.18 ACVR2B CRYBG2 TAF4 PRAMEF8 DLG2 BRWD1P1 CTD-2014N11.3 DNAJB5P1 ICA1 GALNT13 RPS2P6 C1DP3 MED12L ADRB1 RP3-323B6.1 PCBD2
GS1-309P15.4 AQR RP4-792G4.3 JPH1 NPM1P28 DCAKD CELSR3 MEX3A CPLX2 ONECUT2 RP11-5O23.1 NRBF2P2 VSX1 BEX5 ASIC4 AC083899.1 SLC12A1 CFL1P4 NUS1P3 SLC16A10 RP13-926M18.1 MAP7 LMO3 AC092638.2 FAF2P1

Transcription factor: PURG (purine rich element binding protein G)
